Gene list: CEBPA
Organism: Homo sapiens
Source: Harmonizome dataset ChEA Transcription Factor Targets
Set type: transcription factor
Association: target gene-transcription factor associations from low-throughput or high-throughput transcription factor functional studies
Measurement: association by data aggregation
CCAAT/enhancer binding protein (C/EBP), alpha. This intronless gene encodes a transcription factor that contains a basic leucine zipper (bZIP) domain and recognizes the CCAAT motif in the promoters of target genes. The encoded protein functions in homodimers and also heterodimers with CCAAT/enhancer-binding proteins beta and gamma. Activity of this protein can modulate the expression of genes involved in cell cycle regulation as well as in body weight homeostasis. Mutation of this gene is associated with acute myeloid leukemia. The use of alternative in-frame non-AUG (GUG) and AUG start codons results in protein isoforms with different lengths. Differential translation initiation is mediated by an out-of-frame, upstream open reading frame which is located between the GUG and the first AUG start codons. [provided by RefSeq, Dec 2013] (NCBI Entrez Gene Database, 1050)
Link: http://www.ncbi.nlm.nih.gov/gene/1050

Genes (537):
MAP9, GCC1, URAD, CAMKMT, SERPIND1, CLP1, JAGN1, MICOS13, SMPDL3B, PATL1, FAM174C, ABCB1, C1orf115, ZFC3H1, INPP5B, PRKAG1, ENKD1, SEPTIN2, ACAT2, IKZF5, TACC2, TRIM56, PEX11G, ESRRA, RNF39,
SACK1A, MEIS1, USP8, FOSB, IL6R, TAF8, RAB7B, TMEM33, DRC10, STK25, TRIB3, HSD17B13, PDSS1, SNX15, MRPL54, POLR2M, DEDD2, RASAL2, RRAS, CILK1, PSAT1, TGM1, SZT2, TFDP1, GPANK1,
ENPEP, NDUFS6, SERPINC1, DHRS9, MPC2, CPB2, ETFB, MDP1, PTCD1, SERPINA3, ORM2, GC, SRSF5, FEZF1, HCFC1R1, USP2, CCDC47, MRAP, OSMR, ATG16L1, HNRNPUL2, IFT172, DNPEP, VPS37C, HSD17B7,
ZBTB48, PKIA, COTL1, RBMX, ACAA1, PDCD10, TF, DTX4, HJURP, HSD17B10, CNOT8, RAD23A, TENT5B, WDPCP, SAMHD1, MTHFR, PSENEN, IRAK3, SLC26A6, CCT4, LZTFL1, LMAN2, S100A13, CES4A, F2,
ATP6V1F, RPS27A, AHSG, SLC25A48, C19orf44, RHOA, TNFAIP3, SRSF2, CEP128, UGT1A1, DMAC1, ARMC1, CCDC22, FAM161B, ABCF2, DNAJB9, SLBP, MTR, MAGED1, LRG1, CHEK1, PLBD1, SPRY4, ABHD11, DDX24,
ALG1, SAA4, RPL10A, TLCD3B, TMEM154, DHRS7, OXNAD1, LEAP2, P2RY14, MIIP, CDKN1B, SUMO1, SNHG5, MED8, HOOK2, SLC25A26, CNPY3, TNFRSF1A, RDH16, MISO1, CALR3, SLC16A5, OPLAH, ABCA8, ACOT4,
S100A1, TERT, PCBD1, RPIA, INCENP, RIOK2, C16orf46, HMCES, KAT7, DARS2, IFT80, GPLD1, TMCO4, PI4K2A, AKAP8, H4C14, JMJD8, SDHD, HAL, CKS2, CEP15, KYNU, MAB21L4, FAM174A, SYNPO2,
SNHG11, PROC, TM9SF4, BMF, ARHGAP24, SCRIB, UBALD1, MIS18BP1, RPS24, INSIG2, KRT23, HAUS6, ZFP1, NAT10, RANBP10, BLOC1S6, ABCC5, USP36, TFPT, RPL41, CNPPD1, ATG3, MAGEH1, SLC10A1, ACADSB,
THSD1, ACAD11, CBX5, MAP3K8, PYCR1, GAA, ZFYVE26, ORMDL2, DNAI7, CCDC85B, RHOQ, RANGAP1, PLK3, APMAP, CTH, C1RL, HMBS, ORM1, TTI2, EPB41, H6PD, CCDC97, ETFRF1, TMED4, ZNF420,
BCL6, RPL18, CYP51A1, OGFOD1, SNRPD2, BMS1, CLEC2D, RANBP2, PTPRK, LRRC61, GBP7, EID2B, SAMD8, MXD4, SNTB1, VNN3P, TMEM115, DHRS7B, PPP1R3B, FGA, NOSTRIN, TRIB1, MST1, CDNF, MAN1B1,
DHX33, IARS1, ZNF219, AGMO, ZNF91, SLC33A1, THEM4, NRN1L, IFT56, TOP1, SLC23A1, NDRG1, THUMPD1, MGMT, GOT1, DEPP1, PHKG1, EIF4G1, TTC36, SLC1A4, TTLL1, C16orf86, BACC1, XRCC6, ACP2,
NAXD, PRR13, CPS1, SAA1, RABIF, PRCC, CEP152, AKR1D1, BUD31, GOSR1, H2AC7, NUP35, IZUMO4, SLC51B, ATF3, NR1H3, GPAT3, PYROXD2, TFE3, LCP1, DTYMK, CEP112, CFH, ACOT1, THOC6,
KNG1, VCP, TRAPPC1, SLC34A2, DLEU2, APOH, TIMM8B, ARL14EP, MON1A, C9, NRG4, CNOT9, CRYBB3, FYRD1, BECN1, UQCRFS1, DCK, RPL3, DHX58, ANKS4B, UQCR10, FANCL, APOB, ABCC3, TTLL13,
ARMC8, KATNAL2, QTRT2, LOC100129361, YJU2, ZNF672, SPHK2, NFKBIL1, MARS1, AMPD2, LCN2, SSR3, DUS1L, TMEM192, ACSS3, NLRP12, HLA-DRB5, SLCO2A1, HACD3, CPN2, XRCC5, TTC9C, SARNP, LARS1, CSNK1D,
LMBRD1, TRIM39, ZNF878, CNTROB, CEBPA, CCP110, STX6, CSNK2B, TECPR1, NARS2, RAD21, MAT1A, H2BC9, U2AF1L4, C3, CENPL, SNORD49B, KNL1, PPME1, ZZEF1, TBP, ARID5B, KXD1, GSTA3, SLC17A5,
E4F1, XDH, C9orf43, ALG11, F9, IDS, YARS1, FFAR4, STEAP4, GCDH, TARS1, MON1B, RC3H2, ETF1, SLC25A45, NISCH, UGT3A2, SLC35E3, ADAM28, SNX14, SLC12A6, ARID4A, KLHL12, WDR41, FBXO9,
NARS1, COQ5, IFT46, HMOX1, NNMT, CD320, ATG4D, PPP1R11, ORMDL3, WDR62, KCNK13, GINS1, PEMT, OGT, CYP2B6, PIP5K1A, CCDC191, ABHD2, CTSL, ITGA1, PER1, EIF4EBP3, TOR1AIP1, RPS6KB2, TRMT13,
ZUP1, SPTSSB, H2BC7, PTDSS1, LOC102723903, FIP1L1, EDEM2, LMO4, FOXA2, ICAM1, GCKR, CANX, CLPB, RBM39, HP, PCDHGB5, ANGPTL8, SF3B2, DDX56, DPAGT1, PRKX, SMG8, PRMT3, TUBA1C, TACO1,
ALG9, FZD8, COPS3, UQCC1, FTL, WDR7, INMT, NHERF1, GPD1L, CYP4F12, LGR4, HRG, SMIM12, DRAM1, NDUFS5, MMP19, PITPNB, CD2BP2, CIART, EXOC3, PNPLA8, SMAD6, MAN2C1, SPTY2D1, KMT5A,
CARS1, TMCO6, KLB, COQ6, RMDN2, PPP1R15B, COX19, NUDT21, PRPF8, AP5S1, HPX, SLC10A3, APOC3, APBA3, HMGXB3, PNKP, PCF11, AIG1, COQ10B, TNFAIP6, FEM1A, HNRNPH1, PLPP6, ABHD15, NEAT1,
ETFBKMT, PLEKHS1, HNRNPC, PDAP1, TMEM256, SCARNA17, NDUFAF4, TMEM25, BLOC1S2, TNFSF14, SERPINF1, ISG20, GNL3L, CEP295, OS9, PPM1F, SAA2, DPH3, IBA57, FGB, FBXO32, UGT2B10, OAZ1, COMMD4, FNBP4,
AGTRAP, CPSF4, CCDC180, SAMD12, PNP, XTBD1, HERPUD1, GADD45B, UVSSA, SS18L2, CES1, RUVBL2
